Organism: Drosophila melanogaster
Source: FlyBase phenotype annotations (phenotypic class, or the anatomical structure affected)
Aspect: phenotypic class

Genes whose perturbation gives this phenotype (3):
- brp (bruchpilot): brp<+t83.4> (adult stage) PMID:36469518
- CG1640 (uncharacterized protein): Alat<EY06928> (adult stage) PMID:37932430
- CG42795 (uncharacterized protein): blobby<null> (adult stage) PMID:39747038

Phenotype: decreased efficacy of medium-term memory
Phenotype that is a decrease in the efficacy of medium-term memory (GO:0072375) relative to controls. 'medium-term memory' is defined as: 'The memory process that deals with the storage, retrieval and modification of information received at a time ago that is intermediate between that of short and long term memory (30min - 7hrs in Drosophila melanogaster).'
Identifier: FBcv:0007526
Synonyms: reduced efficacy of medium-term memory
Parent terms: is a abnormal medium-term memory; is a decreased efficacy of memory
